Set: african
Species: Homo sapiens
Database: Harmonizome dataset GeneRIF Biological Term Annotations
Description: Denotes a person with African ancestral origins who self identifies, or is identified, as African. The concept does not refer to those of other ancestry, for example, European and South Asian. In practice, the term mainly refers to people originated from forty-eight sub-Saharan Africa nations; and excudes individuals from North Africa countries, e.g. such as Algeria, Morocco, Egypt, Tunisia with Arab and Berber ethnicity. (Experimental Factor Ontology, EFO_0004561)
Set type: biological term
Association: gene-biological term associations from literature-supported statements describing functions of genes
Measurement: association by literature curation

Genes (439):
ABCA4, ABCC5, ABCC6, ACE, ACKR1, ACTN3, ADAM12, ADCYAP1, ADCYAP1R1, ADH1B, ADH1C, ADIPOQ, ADIPOR1, ADRA1A, ADRA2A, ADRA2C, ADRB1, ADRB2, ADRB3, AGT, AGTR1, ALB, ALPL, AMH, AMPD1,
ANKK1, ANXA11, APC, APH1B, APOC1, APOE, APOL1, APOL2, APOL3, APOL4, APP, AR, AS3MT, ATL1, AURKC, BCL11A, BDNF, BRAF, BRCA1, BRCA2, BTBD1, BTBD2, BTC, C3, CACNA1A,
CALCA, CARM1, CASP1, CAV1, CCDC170, CCL2, CCL3, CCL3L1, CCL5, CCR5, CD14, CD24, CD28, CD36, CD40LG, CD44, CDH1, CDKN1A, CDKN2B, CEBPB, CETP, CFH, CFHR4, CFTR, CHAT,
CHI3L1, CHIT1, CHRNA3, CHRNA5, CHRNA7, CHRNB4, CHRNE, CLPTM1L, CNGB1, COL4A3, COL6A1, COL8A2, COMT, CP, CPT1B, CRHBP, CRP, CTLA4, CTSZ, CXCL10, CXCL12, CXCR4, CYBB, CYP11B2, CYP17A1,
CYP19A1, CYP1A1, CYP1A2, CYP1B1, CYP2A6, CYP2B6, CYP2C19, CYP2C8, CYP2C9, CYP2E1, CYP3A4, CYP3A43, CYP3A5, DAOA, DEFA1, DEFA3, DKC1, DKK1, DNASE1, DNASE1L3, DPYD, DRD2, DRD4, DRD5, EDN1,
EDNRB, EGFR, EIF4G1, ELAC2, ELANE, ELMO1, ELN, ENPP1, EPHB2, EPHX2, ERBB2, ERG, ESR1, ESR2, F8, FADS1, FADS2, FAM53B, FAS, FBLN1, FCGR3A, FEV, FGF23, FGFR2, FKBP5,
FLG, FLG2, FMR1, FPR1, FST, FTO, FUT2, G6PD, GABRG1, GBA1, GC, GCH1, GHR, GHRL, GJA1, GJB2, GJB6, GNB3, GRIN2B, GRK4, GRM3, GSR, GSTA3, GSTM1, GSTP1,
GSTT1, GSTT2, GSTT2B, GYPB, HAMP, HAVCR1, HBA1, HBB, HBS1L, HFE, HGF, HHIP, HLA-A, HLA-B, HLA-C, HLA-DPA1, HLA-DPB1, HLA-DQA1, HLA-DQB1, HLA-DRB1, HLA-G, HOMER1, HOMER2, HPGDS, HPSE,
HSD11B1, HSPA1A, HTR1B, HTR2A, HTR3B, ICAM1, IDS, IFNGR1, IFNL3, IGF1, IGF1R, IGF2BP2, IGF2R, IGFBP3, IKZF3, IL10, IL12B, IL13, IL15, IL15RA, IL17A, IL18, IL18R1, IL19, IL1B,
IL1RN, IL2, IL20, IL4, IL4R, IL5, IL6, IL7R, INS, INSIG2, IRF1, IRF8, IRGM, IRS1, IVD, JAZF1, JPH3, KCNMB1, KCNQ1, KCNS1, KIR2DL1, KIR2DL2, KIR2DL3, KIR2DL4, KIR2DS2,
KIR2DS5, KIR3DL1, KIR3DL2, KIR3DL3, KIR3DS1, KL, KLK1, KRAS, KRT5, LAMC1, LCT, LDLR, LEP, LEPR, LIPA, LIPG, LOXL1, LPA, LPL, LRRK2, LTA, MAPT, MBL2, MC1R, MC3R,
MC4R, MDM2, MIR182, MIR608, MMP2, MMP9, MOK, MPO, MSLNL, MSMB, MSMO1, MSR1, MSTN, MT-CO1, MTA1, MTHFR, MTMR8, MUC7, MUTYH, MX1, MYB, MYC, MYH9, MYL2, MYL3,
MYLK, MYOC, NAT2, NCS1, NEWENTRY, NGFR, NOD2, NOG, NOS2, NOS3, NPHS2, NPPA, NPPB, NRG1, NTRK2, OCA2, OGG1, OPA1, OPRD1, OPRM1, OPTN, ORMDL3, OXT, P3H1, PAH,
PALB2, PARK7, PBX1, PCSK9, PDE4D, PDX1, PDYN, PGR, PHRF1, PIK3CA, PINK1, PKN2, PLA2G7, PNPLA3, PON1, POR, PPARG, PPARGC1A, PPOX, PRF1, PRKN, PRNP, PSEN1, PSMA6, PSPHP1,
PTEN, PTGS2, PTH, PTPN1, PTPRC, RAD50, RELN, RFXANK, RGS17, RHCE, RHD, RNASE8, RNASEL, RP1, RRP9, RTN4, SCN5A, SCNN1B, SELP, SELPLG, SERPINA1, SERPINE1, SERPINH1, SHBG, SLC12A2,
SLC2A9, SLC30A8, SLC40A1, SLC44A2, SLC45A2, SLC4A11, SLC5A8, SLC6A4, SLCO1B1, SNCAIP, SORCS1, SOST, STAT4, SULT1A3, SULT2B1, SYN3, TAF1, TAGAP, TAP2, TAS2R38, TCF7L2, TERT, TFRC, TGFB1, TH,
TIRAP, TLR1, TLR2, TLR4, TMC1, TMEM18, TMEM39A, TNF, TNFAIP3, TNFRSF11B, TNFSF11, TNFSF13B, TNIP1, TNNI3, TNNT2, TOP1, TP53, TRIM5, TRPM4, TRPV5, TSLP, TTR, TYR, UCP2, UCP3,
UGT1A, UGT1A1, USP26, VDR, VKORC1, VNN1, VWF, WASHC4, WFS1, WNK4, XPC, XRCC1, ZEB1, ZPBP2
